hydrolase activity, acting on glycosyl bonds
Schizosaccharomyces pombe, Gene Ontology annotations

Catalysis of the hydrolysis of any glycosyl bond.

Identifier: GO:0016798
Synonyms: glycosidase activity
Parent terms: is a hydrolase activity
Child terms with annotated genes: hydrolase activity, hydrolyzing O-glycosyl compounds (41); hydrolase activity, hydrolyzing N-glycosyl compounds (11)
Aspect: molecular function
Evidence codes: IEA electronic annotation

Genes annotated directly (1):
- myh1 (DNA adenine glycosylase Myh1): enables, IEA

Further genes annotated to more specific terms (51):
- inv1 (external invertase, beta-fructofuranosidase Inv1)
- mal1 (maltase alpha-glucosidase Mal1)
- nth1 (DNA endonuclease III)
- eng1 (cell septum surface endo-1,3-beta-glucanase Eng1)
- mns1 (mannosyl-oligosaccharide 1,2-alpha-mannosidase)
- SPOM_SPBC1683.04 (glycosyl hydrolase family 3)
- SPOM_SPBP23A10.11C (circularly permuted 1,3-beta-glucanase)
- exg1 (cell wall glucan 1,6-beta-glucosidase Exg1)
- qng1 (protein qng1)
- dfg502 (mannan endo-1,6-alpha-mannosidase)
- SPOM_SPCC191.05C (nucleoside 2-deoxyribosyltransferase)
- gto1 (alpha-glucosidase)
- gls1 (glucosidase I Gls1)
- ung1 (uracil-DNA N-glycosylase Ung1)
- meu17 (glucan-alpha-1,4-glucosidase)
- SPOM_SPAC1805.16C (purine nucleoside phosphorylase)
- mag1 (DNA-3-methyladenine glycosylase Mag1)
- inv2 (beta-fructofuranosidase)
- exg2 (glucan glucosidase exg2)
- eng2 (endo-1,3(4)-beta-glucanase)
- SPOM_SPCC11E10.09C (alpha-amylase-like protein)
- agn2 (glucan endo-1,3-alpha-glucosidase Agn2)
- ntp1 (alpha,alpha-trehalase Ntp1)
- urh1 (uridine ribohydrolase)
- gls2 (glucan 1,3-alpha-glucosidase Gls2)
- dfg501 (mannan endo-1,6-alpha-mannosidase)
- dcw1 (mannan endo-1,6-alpha-mannosidase)
- SPOM_SPAC4H3.03C (glucan 1,4-alpha-glucosidase)
- exg3 (cell wall glucan 1,3-beta-glucosidase Exg3)
- SPOM_SPBC800.11 (inosine-uridine-preferring nucleoside hydrolase)
- SPOM_SPAC23H3.11C (glucosidase)
- psu1 (beta-glucosidase Psu1)
- mug191 (alpha-1,6-mannanase)
- ams1 (alpha-mannosidase)
- aah2 (alpha-amylase 2)
- crr1 (glycosyl hydrolase family Crr1)
- thp1 (uracil DNA N-glycosylase Thp1)
- urh2 (uridine ribohydrolase)
- agn1 (cell wall glucan endo-1,3-alpha-glucosidase Agn1)
- mug157 (protein mug157)
- SPOM_SPAC27E2.01 (glycosyl hydrolase family 13 protein)
- adg3 (beta-glucosidase Adg3)
- asl1 (O-glucosyl hydrolase Asl1)
- mel1 (melibiase)
- mde5 (alpha-amylase)
- bgl2 (glucan beta-glucosidase Bgl2)
- gto2 (alpha-glucosidase)
- agl1 (maltose alpha-glucosidase Agl1)
- ghs2 (glucosidase)
- aah3 (GPI-anchored glycosyl hydrolase family 13 protein)
- psu2 (beta-glucosidase Psu2)
